Gene set: Ganglioside GQ1c (d18:0/14:0)
Species: Homo sapiens
Database: Harmonizome dataset HMDB Metabolites of Enzymes
Link: http://www.hmdb.ca/metabolites/HMDB11933
Set type: metabolite
Association: protein-metabolite associations by manual literature curation
Measurement: association by literature curation

Genes (39):
- PLEKHA8 (pleckstrin homology domain containing A8)
- B3GNT5 (UDP-GlcNAc:betaGal beta-1,3-N-acetylglucosaminyltransferase 5)
- CD1B (CD1b molecule)
- PIGH (phosphatidylinositol glycan anchor biosynthesis class H)
- CD1E (CD1e molecule)
- GPAA1 (glycosylphosphatidylinositol anchor attachment 1)
- GBA2 (glucosylceramidase beta 2)
- CD1A (CD1a molecule)
- PIGQ (phosphatidylinositol glycan anchor biosynthesis class Q)
- GM2A (ganglioside GM2 activator)
- PIGU (phosphatidylinositol glycan anchor biosynthesis class U)
- PLEKHA8P1 (pleckstrin homology domain containing A8 pseudogene 1)
- PIGS (phosphatidylinositol glycan anchor biosynthesis class S)
- CD1D (CD1d molecule)
- PIGG (phosphatidylinositol glycan anchor biosynthesis class G (EMM blood group))
- PIGZ (phosphatidylinositol glycan anchor biosynthesis class Z (Gwada blood group))
- PIGT (phosphatidylinositol glycan anchor biosynthesis class T)
- PIGO (phosphatidylinositol glycan anchor biosynthesis class O)
- GBGT1 (globoside alpha-1,3-N-acetylgalactosaminyltransferase 1 (FORS blood group))
- NPC2 (NPC intracellular cholesterol transporter 2)
- GLTP (glycolipid transfer protein)
- PIGV (phosphatidylinositol glycan anchor biosynthesis class V)
- PIGF (phosphatidylinositol glycan anchor biosynthesis class F)
- PIGN (phosphatidylinositol glycan anchor biosynthesis class N)
- PIGP (phosphatidylinositol glycan anchor biosynthesis class P)
- LBP (lipopolysaccharide binding protein)
- PIGL (phosphatidylinositol glycan anchor biosynthesis class L)
- PIGA (phosphatidylinositol glycan anchor biosynthesis class A)
- GLTPD2 (glycolipid transfer protein domain containing 2)
- B3GALT5 (beta-1,3-galactosyltransferase 5)
- CD1C (CD1c molecule)
- PIGX (phosphatidylinositol glycan anchor biosynthesis class X)
- PIGB (phosphatidylinositol glycan anchor biosynthesis class B)
- PIGM (phosphatidylinositol glycan anchor biosynthesis class M)
- PIGY (phosphatidylinositol glycan anchor biosynthesis class Y)
- PIGK (phosphatidylinositol glycan anchor biosynthesis class K)
- PIGW (phosphatidylinositol glycan anchor biosynthesis class W)
- CPTP (ceramide-1-phosphate transfer protein)
- PIGC (phosphatidylinositol glycan anchor biosynthesis class C)
